# endoplasmic reticulum membrane

Organism: Aspergillus nidulans FGSC A4
Source: Gene Ontology annotations
Aspect: cellular component
Evidence codes: EXP inferred from experiment; IBA biological aspect of ancestor; IDA direct assay; IEA electronic annotation; ISS sequence or structural similarity

The lipid bilayer surrounding the endoplasmic reticulum.

Genes annotated directly (10):
- alg8: is active in, IBA; IEA; ISS | located in, IEA; ISS
- ANIA_01526 (ER membrane complex subunit EMC3): is active in, IEA
- ANIA_04663 (spermidine synthase): located in, IDA PMID:37452022; IEA
- ANIA_04726 (putative oxidoreductase): is active in, IBA; IEA
- ANIA_05011 (putative integral plasma membrane protein): is active in, IEA
- ANIA_05725 (alpha-1,2-mannosyltransferase ALG11): is active in, IBA; IEA | located in, IEA
- ANIA_07571 (Mechanosensitive ion channel family): located in, EXP PMID:35941834; IEA
- ANIA_10701 (CDP-diacylglycerol-serine O-phosphatidyltransferase): located in, IEA | is active in, IEA
- pmt2 (dolichyl-phosphate-mannose-protein mannosyltransferase pmtA): located in, IEA | is active in, IEA
- tsc10: is active in, IBA | located in, IEA; ISS

Genes annotated directly: located in, IEA (110):
- ANIA_07425 (uncharacterized protein)
- ANIA_05888 (UDP-N-acetylglucosamine--dolichyl-phosphate N-acetylglucosaminephosphotransferase)
- ANIA_01531 (uncharacterized protein)
- ANIA_08290 (RAMP4 family protein)
- mdm12 (ERMES complex subunit MDM12)
- ANIA_01933 (ORMDL family protein)
- ANIA_04235 (PGAP3/PER1 family protein)
- sec16 (COPII coat assembly protein SEC16)
- ANIA_03841 (putative phosphoinositide phosphatase (Sac1))
- ANIA_05868 (sterol homeostasis protein ARV1)
- ANIA_05736 (glycosyltransferase family protein)
- ANIA_10604 (uncharacterized protein)
- ANIA_05347 (metal cation transporter MSC2)
- ANIA_00405 (EMC6 family protein)
- bst1
- pfa4 (palmitoyltransferase pfa4)
- ANIA_07472 (dolichyl-diphosphooligosaccharide--protein glycotransferase subunit OST1)
- ANIA_10241 (DSC3 family protein)
- ANIA_06286 (uncharacterized protein)
- ANIA_01525 (signal peptidase complex subunit 2)
- ANIA_05862 (Erg28 family protein)
- ANIA_01683 (putative oligosaccharyltransferase subunit ribophorin II)
- gup1 (glucosamine 6-phosphate N-acetyltransferase)
- ANIA_05819 (Signal recognition particle receptor subunit beta)
- ANIA_05346 (chitobiosyldiphosphodolichol beta-1,4 mannosyltransferase)
- ANIA_07650 (putative Rho GTPase activator (Sac7))
- gmt2
- get1
- pbn1
- gpi14
- ANIA_04528 (ER lumen protein-retaining receptor)
- ANIA_06162 (protein-S-isoprenylcysteine carboxyl O-methyltransferase)
- sey1 (dynamin-like GTPase SEY1)
- ANIA_05743 (calcium-transporting ATPase)
- ANIA_07721 (translocon subunit SEC61)
- gmt1
- ANIA_04728 (uncharacterized protein)
- ANIA_04031 (dolichyl-diphosphooligosaccharide-protein glycotransferase subunit epsilon)
- ANIA_11133 (signal peptidase complex subunit 1)
- ANIA_02140 (putative translocon-associated protein, alpha subunit)
- pmt4 (dolichyl-phosphate-mannose-protein mannosyltransferase)
- ANIA_07426 (dolichyl-diphosphooligosaccharide--protein glycotransferase)
- swf1
- ANIA_05900 (uncharacterized protein)
- ANIA_07336 (serine palmitoyltransferase small subunit family protein)
- yos9
- cprA (NADPH--hemoprotein reductase cprA)
- ANIA_09214 (protein CYP550B2)
- PIG-S (GPI-anchor transamidase GPI17)
- erg2 (C-8 sterol isomerase ERG2)
- ANIA_05951 (chaperone EMC4)
- ANIA_04071 (putative 3-oxo-5-alpha-steroid 4-dehydrogenase)
- ANIA_02757 (SMP domain-containing protein)
- lcb2 (serine C-palmitoyltransferase subunit lcbB)
- ANIA_04589 (translocon subunit SSS1)
- ANIA_06986 (calcium/hydrogen antiporter)
- ANIA_04287 (putative ER to Golgi transport protein (Sly41))
- sec13 (GTPase-activating protein SEC13)
- nte1 (lysophospholipase)
- ANIA_01455 (dolichyl-diphosphooligosaccharide--protein glycosyltransferase subunit STT3)
- ANIA_00834 (protein-transporting protein SEC63)
- pre1 (proteasome core particle subunit beta 4)
- ANIA_06874 (GDP-Man:Man(1)GlcNAc(2)-PP-dolichol alpha-1,3-mannosyltransferase)
- glfB (UDP-galactofuranose transporter ugtA)
- ANIA_00417 (protein sec61)
- ANIA_04465 (INSIG family protein)
- ANIA_01076 (Zn(2+) transporter ZRG17)
- ANIA_03080 (Sec23/Sec24 family protein)
- npl4 (nuclear protein localization protein 4)
- pmt1 (dolichyl-phosphate-mannose-protein mannosyltransferase pmtB)
- ANIA_10647 (cytochrome P450)
- ANIA_11226 (uncharacterized protein)
- ANIA_09460 (signal peptidase complex subunit SPC3)
- hrdA (E3 ubiquitin-protein ligase HRD1)
- choC
- gwt1 (glucosaminyl-phosphotidylinositol O-acyltransferase)
- alg3 (dolichyl-P-Man:Man(5)GlcNAc(2)-PP-dolichol alpha-1,3-mannosyltransferase)
- ANIA_05838 (NADPH cytochrome P450 oxidoreductase family protein)
- ANIA_07575 (C-3 sterol dehydrogenase/C-4 decarboxylase)
- AN5861
- ANIA_05194 (putative ATP-dependent permease ADP1)
- gpi16 (GPI-anchor transamidase subunit GPI16)
- ANIA_05624 (C2 domain protein)
- ANIA_03826 (GPI-anchor transamidase subunit GAB1)
- ANIA_01968 (trans-2-enoyl-CoA reductase (NADPH) TSC13)
- ANIA_05127 (SNARE domain- containing protein)
- ANIA_11234 (dolichol phosphate-mannose biosynthesis regulatory protein)
- ANIA_09149 (putative membrane bound C2 domain protein (vp115))
- ANIA_08258 (E2 ubiquitin-conjugating protein UBC7)
- sec24
- ANIA_06592 (serine palmitoyltransferase small subunit family protein)
- ANIA_00918 (fatty acid alpha-hydroxylase)
- ANIA_04683 (dolichyl-diphosphooligosaccharide-protein glycotransferase subunit beta)
- erv25
- sar1 (Arf family GTPase sarA)
- ANIA_11019 (ERF4 family protein)
- dscA (ubiquitin-protein ligase dscA)
- ANIA_04754 (UBX domain protein)
- ANIA_03190 (uncharacterized protein)
- ANIA_00650 (uncharacterized protein)
- sec23 (GTPase-activating protein SEC23)
- ANIA_00910 (phosphatidylserine decarboxylase 1)
- ANIA_08488 (palmitoyltransferase YKT6)
- sec31 (protein sec31)
- mmm1 (ERMES complex subunit MMM1)
- ANIA_01989 (sphinganine-1-phosphate aldolase DPL1)
- erg1 (squalene monooxygenase erg1)
- ANIA_03948 (putative nucleotide-sugar transporter)
- ANIA_05404 (uncharacterized protein)
- ANIA_10984 (uncharacterized protein)

Genes annotated directly: is active in, IBA | located in, IEA (53):
- ANIA_10118 (dolichyl-P-Man:Man(6)GlcNAc(2)-PP-dolichol alpha-1,2-mannosyltransferase)
- vma21
- hut1
- clxA (calnexin)
- ANIA_01771 (putative nuclear membrane fusion protein Kar5)
- choA
- ANIA_06589 (mannose-ethanolamine phosphotransferase GPI13)
- ANIA_06992 (dolichol-phosphate mannosyltransferase subunit 3)
- ANIA_06627 (Signal recognition particle receptor subunit alpha)
- ANIA_04208 (putative sterol o-acyltransferase (APE2))
- ANIA_00819 (putative BAP31 domain protein)
- ANIA_03588 (dolichyl-P-Man:Man(7)GlcNAc(2)-PP-dolichol alpha-1,6-mannosyltransferase)
- ANIA_11231 (zinc metalloprotease)
- ANIA_07715 (dolichyl-phosphate beta-glucosyltransferase)
- ANIA_04441 (uncharacterized protein)
- ANIA_04406 (putative integral ER membrane protein Scs2)
- ANIA_04864 (dolichyl-P-Glc:Man(9)GlcNAc(2)-PP-dolichol alpha-1,3-glucosyltransferase)
- ANIA_02738 (retrograde cargo receptor ERV46)
- ANIA_06269 (Sec62 family protein translocation protein)
- SCS3
- ANIA_11127 (uncharacterized protein)
- ANIA_02215 (GRAM and VASt domain-containing protein)
- ANIA_06610 (dolichyldiphosphatase)
- ANIA_01653 (uncharacterized protein)
- ANIA_05684 (Ac45/VOA1 transmembrane domain-containing protein)
- chs7
- ANIA_06433 (Diacylglycerol acyltransferase family)
- smp3 (glycosylphosphatidylinositol-alpha 1,2 mannosyltransferase smp3)
- ANIA_08878 (ditrans,polycis-polyprenyl diphosphate synthase)
- ANIA_05788 (uncharacterized protein)
- ANIA_06528 (CAAX prenyl protease)
- gpi10 (putative glycosylphosphatidylinositol-alpha 1,2 mannosyltransferase)
- ANIA_02069 (cytochrome b5-like heme/steroid binding domain-containing protein)
- erg4 (c-24(28) sterol reductase)
- ANIA_07679 (endoplasmic reticulum-Golgi intermediate compartment family protein)
- erg4A (c-24(28) sterol reductase)
- cwh41 (mannosyl-oligosaccharide glucosidase)
- sur2 (sphingosine hydroxylase)
- ANIA_05000 (hypothetical protein)
- ANIA_04966 (seipin)
- ANIA_01510 (ER oxidoreductin)
- ANIA_06159 (putative diacylglycerol O-acyltransferase (DgaT))
- ANIA_10367 (ion-transporting P-type ATPase SPF1)
- ANIA_06628 (protein transporter YIF1)
- ANIA_02688 (PAP2 domain protein)
- rot1
- mcd4
- hmg1 (hydroxymethylglutaryl-CoA reductase (NADPH) HMGR1)
- erg24B (c-14 sterol reductase)
- ANIA_04747 (uncharacterized protein)
- las21 (mannose-ethanolamine phosphotransferase LAS21)
- ANIA_09529 (DUF1183 domain protein)
- ANIA_11072 (diacylglycerol acyltransferase type 2A)

Genes annotated directly: is active in, IBA (51):
ANIA_04508 ANIA_00981 ANIA_06506 ANIA_02056 ANIA_06136 ANIA_03177 ANIA_00949 ANIA_06731 ANIA_03139 ANIA_03638 erg9 ANIA_07673 ANIA_01845 ANIA_00810 ANIA_07302 ANIA_06307 ANIA_06435 ANIA_04036 ANIA_09275 ANIA_01382 ANIA_10452 ANIA_01133 ANIA_01593 ANIA_10247 ANIA_04135
ANIA_10261 ANIA_04836 ANIA_05585 ANIA_08324 ANIA_02830 ANIA_08907 ANIA_07926 ANIA_03043 ANIA_00315 ANIA_02404 ANIA_00521 ANIA_01973 cds1 ANIA_02333 ANIA_04373 ANIA_05850 ANIA_08117 ANIA_01783 ANIA_05152 ANIA_08896 ANIA_10779 ANIA_03249 ANIA_02197 ANIA_04947 ANIA_05195
ANIA_06973

Genes annotated directly: located in, IEA; ISS (8):
erf2, alg10, atg9, svf1, sfh5, atg2, sec11, yop1

Further genes annotated to more specific terms (10):
- ANIA_01442 (Sec63 complex subunit SEC66)
- ANIA_01161 (membrane magnesium transporter family protein)
- ANIA_00636 (phosphatidylinositol N-acetylglucosaminyltransferase SPT14)
- ANIA_10439 (GPI-anchor transamidase subunit GAA1)
- pigc (phosphatidylinositol N-acetylglucosaminyltransferase)
- ANIA_00871 (GPI-anchor transamidase)
- ANIA_00329 (polyubiquitin-binding protein UFD1)
- ANIA_10877 (putative ubiquitin fusion degradation protein (Ufd1))
- ANIA_07338 (ubiquitin-conjugating enzyme E2)
- cdc48 (AAA family ATPase CDC48)

Identifier: GO:0005789
Synonyms: ER membrane
Parent terms: is a organelle membrane; part of nuclear outer membrane-endoplasmic reticulum membrane network; part of endoplasmic reticulum subcompartment
Child terms with annotated genes: glycosylphosphatidylinositol-N-acetylglucosaminyltransferase (GPI-GnT) complex (2); ER ubiquitin ligase complex (3); signal peptidase complex (4); oligosaccharyltransferase complex (5); rough endoplasmic reticulum membrane (7); dolichyl-phosphate-mannose-protein mannosyltransferase complex (1); VCP-NPL4-UFD1 AAA ATPase complex (4); GPI-anchor transamidase complex (5); UDP-N-acetylglucosamine transferase complex (2); EMC complex (5); lumenal side of endoplasmic reticulum membrane (1); endoplasmic reticulum tubular network membrane (3)
